# PMC10251551-12885 2023 11010 MOESM4 ESM.pdf-0-ENSG00000125398 SOX9

Organism: Homo sapiens
Source: Enrichr library Rummagene transcription factors
Set type: gene sets mined from supplementary tables of open-access papers
Resource: https://rummagene.com/

Genes (38):
- CD44 (CD44 molecule (IN blood group))
- CXCL5 (C-X-C motif chemokine ligand 5)
- HSP90AA1 (heat shock protein 90 alpha family class A member 1)
- PTX3 (pentraxin 3)
- IFIT2 (interferon induced protein with tetratricopeptide repeats 2)
- NR2F1 (nuclear receptor subfamily 2 group F member 1)
- UACA (uveal autoantigen with coiled-coil domains and ankyrin repeats)
- ARHGAP5 (Rho GTPase activating protein 5)
- BIRC3 (baculoviral IAP repeat containing 3)
- HKDC1 (hexokinase domain containing 1)
- WARS1 (tryptophanyl-tRNA synthetase 1)
- MACF1 (microtubule actin crosslinking factor 1)
- ISG15 (ISG15 ubiquitin like modifier)
- PRDX6 (peroxiredoxin 6)
- RCAN1 (regulator of calcineurin 1)
- OASL (2'-5'-oligoadenylate synthetase like)
- SESN2 (sestrin 2)
- CALB2 (calbindin 2)
- CDK6 (cyclin dependent kinase 6)
- RAB27B (RAB27B, member RAS oncogene family)
- PCDH1 (protocadherin 1)
- EGFR (epidermal growth factor receptor)
- SPATS2L (spermatogenesis associated serine rich 2 like)
- SGK1 (serum/glucocorticoid regulated kinase 1)
- JUN (Jun proto-oncogene, AP-1 transcription factor subunit)
- IFIT3 (interferon induced protein with tetratricopeptide repeats 3)
- CXCL6 (C-X-C motif chemokine ligand 6)
- DLG1 (discs large MAGUK scaffold protein 1)
- SEMA3C (semaphorin 3C)
- ARHGAP29 (Rho GTPase activating protein 29)
- CLDN1 (claudin 1)
- SLK (STE20 like kinase)
- PMAIP1 (phorbol-12-myristate-13-acetate-induced protein 1)
- NT5E (5'-nucleotidase ecto)
- GADD45A (growth arrest and DNA damage inducible alpha)
- HSP90AA4P (heat shock protein 90 alpha family class A member 4, pseudogene)
- DUSP6 (dual specificity phosphatase 6)
- HMGB1 (high mobility group box 1)

Study: PMC10251551
